brain-derived neurotrophic factor binding
Homo sapiens, Gene Ontology annotations

Binding to brain-derived neurotrophic factor.

Identifier: GO:0048403
Synonyms: BDNF binding
Parent terms: is a neurotrophin binding
Aspect: molecular function
Evidence codes: IBA biological aspect of ancestor; IEA electronic annotation; ISS sequence or structural similarity

Genes annotated directly (3):
- FSTL4 (follistatin like 4): enables, IEA
- HAP1 (huntingtin associated protein 1): enables, ISS
- NTRK2 (neurotrophic receptor tyrosine kinase 2): enables, ISS; IBA; IEA
